Organism: Dictyostelium discoideum
Source: Gene Ontology annotations
Aspect: molecular function
Evidence codes: IBA biological aspect of ancestor; IEA electronic annotation; ISS sequence or structural similarity

Genes annotated directly (1):
- bcaA (branched-chain amino acid aminotransferase): enables, ISS; IBA; IEA

GO term: L-valine:2-oxoglutarate transaminase activity
Catalysis of the reaction: L-valine + 2-oxoglutarate = 3-methyl-2-oxobutanoate + L-glutamate.
Identifier: GO:0052655
Synonyms: L-valine aminotransferase activity; L-valine-2-oxoglutarate transaminase activity
Parent terms: is a branched-chain-amino-acid:2-oxoglutarate transaminase activity
